# CUGGGAG

Organism: Homo sapiens
Source: miEAA, miRBase Seed family mature

microRNAs (1):
hsa-miR-3192-5p
